Organism: Homo sapiens
Source: Enrichr library lncHUB lncRNA Co-Expression
Set type: genes whose expression correlates most with the named gene across public RNA-seq samples
Resource: https://amp.pharm.mssm.edu/lnchub/

Genes (100):
SPTB, TCAP, AGBL1, ANKRD39, CAVIN4, OBSCN, RYR1, TMEM182, SMPX, HRC, MYH2, TRDN, MYBPC2, MYH6, CASQ1, DUSP29, C10orf71, C4orf54, KLHL41, ATP1B4, TNNI2, DHRS7C, LDB3, AMPD1, SYPL2,
CMYA5, UNC45B, DUSP13B, NEB, MYOZ1, MB, CACNG1, MYLK2, TTN, MYOM1, CACNA1S, MYOZ2, FBP2, APOBEC2, LMOD2, XIRP2, COX6A2, YIPF7, SCN4A, TRIM54, ART1, CKM, TNNI1, STAC3, KBTBD13,
KCNA7, ACTN2, MYOM2, SMYD1, MYBPC1, XIRP1, FSD2, SMCO1, KLHL33, MYPN, FITM1, MYOT, TNNT1, PRKAG3, SRL, ATP2A1, MYH7, LMOD3, TNNC2, STRIT1, SMTNL1, ASB15, RPL3L, SLN, PPP1R3A,
KLHL40, PPP1R27, NRAP, MYADML2, MYL1, TMOD4, TXLNB, LRRC30, MYO18B, MYL3, ACTA1, TNNT3, MYL2, UCP3, MYF6, CSRP3, FBXO40, ANKRD23, MYLK3, MYH1, MYOZ3, TNNC1, KLHL31, ABRA, MYH13

Gene set: TTN-AS1
